Organism: Mus musculus
Source: miEAA, miRTarBase mature

microRNAs (1):
- mmu-miR-9-5p

microRNA set: Cnnm2
